Disease: lymphangioleiomyomatosis
Species: Drosophila melanogaster
Database: Alliance of Genome Resources disease annotations
Description: A lung disease that is characterized by progressive cystic destruction of the lung and lymphatic abnormalities, frequently associated with renal angiomyolipomas.
Identifier: DOID:3319
Synonyms: LAM; lung lymphangioleiomyomatosis; lymphangioleiomyomatoses; lymphangiomyomatoses; lymphangiomyomatosis; pulmonary lymphangioleiomyomatosis
Parent terms: is a perivascular epithelioid cell tumor; is a lung disease; is a Lymphangiomyoma
Evidence codes: IEA electronic annotation

Associated genes (13):
- AcCoAS (Acetyl Coenzyme A synthase): marker via orthology, IEA based on ACSS2 (Hsa)
- bs (blistered): implicated via orthology, IEA based on SRF (Hsa)
- CG13907 (uncharacterized protein): marker via orthology, IEA based on SLC16A1 (Hsa)
- CG8468 (uncharacterized protein): marker via orthology, IEA based on SLC16A1 (Hsa)
- CG9010 (uncharacterized protein): marker via orthology, IEA based on GAPDH (Hsa)
- eg (eagle): marker via orthology, IEA based on ESR1 (Hsa)
- Gapdh1 (Glyceraldehyde 3 phosphate dehydrogenase 1): marker via orthology, IEA based on GAPDH (Hsa)
- Gapdh2 (Glyceraldehyde 3 phosphate dehydrogenase 2): marker via orthology, IEA based on GAPDH (Hsa)
- gig (gigas): implicated via orthology, IEA based on TSC2 (Hsa)
- GLS (Glutaminase): marker via orthology, IEA based on GLS (Hsa)
- Nos (Nitric oxide synthase): marker via orthology, IEA based on NOS3 (Hsa)
- rictor (rapamycin-insensitive companion of Tor): marker via orthology, IEA based on RICTOR (Hsa)
- whd (withered): marker via orthology, IEA based on CPT1A (Hsa)
